Disease: polycystic kidney disease 3 with or without polycystic liver disease
Species: Homo sapiens
Database: GenCC gene-disease validity submissions
Identifier: MONDO:0010916

Genes (1):
- GANAB (glucosidase II alpha subunit): definitive (autosomal dominant, ClinGen) PMID:27259053 PMID:28375157; strong (autosomal dominant, Genomics England PanelApp); strong (autosomal dominant, Labcorp Genetics (formerly Invitae)) PMID:27259053 PMID:28784653; strong (autosomal dominant, PanelApp Australia) PMID:27259053
